Gene set: calmodulin-dependent protein kinase activity (GO:0004683)
Species: Danio rerio
Database: FishEnrichr library GO Molecular Function 2018
Set type: genes annotated to a Gene Ontology molecular function

Genes (30):
- camk1a (calcium/calmodulin dependent protein kinase Ia)
- camk1b (calcium/calmodulin dependent protein kinase Ib)
- camk1da (calcium/calmodulin dependent protein kinase IDa)
- camk1db (calcium/calmodulin dependent protein kinase IDb)
- camk1ga (calcium/calmodulin dependent protein kinase IGa)
- camk1gb (calcium/calmodulin dependent protein kinase IGb)
- camk2a (calcium/calmodulin dependent protein kinase II alpha)
- camk2b1 (calcium/calmodulin dependent protein kinase II beta 1)
- camk2d1 (calcium/calmodulin dependent protein kinase II delta 1)
- camk2d2 (calcium/calmodulin dependent protein kinase II delta 2)
- camk2g1 (calcium/calmodulin dependent protein kinase II gamma 1)
- camk2g2 (calcium/calmodulin dependent protein kinase II gamma 2)
- camk4 (calcium/calmodulin dependent protein kinase IV)
- camkva (CaM kinase like vesicle associated a)
- camkvb (CaM kinase like vesicle associated b)
- camkvl (CaM kinase-like vesicle-associated, like)
- mapkapk2a (MAPK activated protein kinase 2a)
- mapkapk2b (MAPK activated protein kinase 2b)
- mapkapk3 (MAPK activated protein kinase 3)
- mapkapk5 (MAPK activated protein kinase 5)
- mknk1 (MAPK interacting serine/threonine kinase 1)
- mknk2a (MAPK interacting serine/threonine kinase 2a)
- mknk2b (MAPK interacting serine/threonine kinase 2b)
- phka1b (phosphorylase kinase, alpha 1b (muscle))
- phka2 (phosphorylase kinase, alpha 2 (liver))
- phkb (phosphorylase kinase, beta)
- phkg1a (phosphorylase kinase, gamma 1a (muscle))
- phkg2 (phosphorylase kinase, gamma 2 (testis))
- pnck (pregnancy up-regulated nonubiquitous CaM kinase)
- si:ch73-60h1
